GO term: cyanocobalamin reductase (cyanide-eliminating) (NADP+) activity
Species: Danio rerio
Database: Gene Ontology annotations
Description: Catalysis of the reaction: cob(I)alamin + hydrogen cyanide + NADP+ = cyanocob(III)alamin + H+ + NADPH.
Identifier: GO:0033787
Parent terms: is a oxidoreductase activity, acting on metal ions, NAD or NADP as acceptor
Aspect: molecular function
Evidence codes: IBA biological aspect of ancestor; IEA electronic annotation; ISS sequence or structural similarity

Genes annotated directly (1):
- mmachc (metabolism of cobalamin associated C): enables, IEA; ISS; IBA
